Organism: Dictyostelium discoideum
Source: Gene Ontology annotations
Aspect: biological process
Evidence codes: IBA biological aspect of ancestor

Genes annotated directly (1):
- mre11 (3'-5' exonuclease): involved in, IBA

GO term: mitochondrial double-strand break repair via homologous recombination
The repair of a double-strand break in mitochondrial DNA in which the broken DNA molecule is repaired using homologous sequences.
Identifier: GO:0097552
Synonyms: mtDSB repair via homologous recombination
Parent terms: is a recombinational repair; is a mitochondrial double-strand break repair
